Gene set: mitotic nuclear membrane reassembly
Species: Homo sapiens
Database: Harmonizome dataset GO Biological Process Annotations 2023
Description: The cell cycle process that results in reformation of the nuclear envelope during mitotic cell division. (Gene Ontology, GO_0007084)
Link: http://amigo.geneontology.org/amigo/term/GO_0007084
Set type: biological process
Association: gene-biological process associations from curated gene annotations
Measurement: association by literature curation

Genes (10):
BANF1, UBE2I, SPAST, REEP3, SIRT2, BROX, REEP4, VPS4A, ANKLE2, RCC1
